radial spoke
Homo sapiens, Harmonizome dataset COMPARTMENTS Text-mining Protein Localization Evidence Scores

Protein complex that links the outer microtubule doublet of the ciliary or flagellum axoneme with the sheath that surrounds the central pair of microtubules. Composed of a stalk that attaches to each doublet microtubule and a globular structure (spoke head) that projects toward the central pair of microtubules. (Gene Ontology, GO_0001534)

Set type: cellular component
Association: protein-cellular component associations from automated text-mining of biomedical literature
Measurement: association by text-mining

Genes (54):
- RSPH4A (radial spoke head component 4A)
- SERPINE2 (serpin family E member 2)
- RSPH6A (radial spoke head 6 homolog A)
- RSPH9 (radial spoke head component 9)
- RSPH1 (radial spoke head component 1)
- PHF12 (PHD finger protein 12)
- DNAH9 (dynein axonemal heavy chain 9)
- HYDIN (HYDIN axonemal central pair apparatus protein)
- RSPH3 (radial spoke head 3)
- SPAG6 (sperm associated antigen 6)
- DNAJB13 (DnaJ heat shock protein family (Hsp40) member B13)
- CCDC40 (coiled-coil domain 40 molecular ruler complex subunit)
- CCDC39 (coiled-coil domain 39 molecular ruler complex subunit)
- DRC7 (dynein regulatory complex subunit 7)
- DPY30 (dpy-30 histone methyltransferase complex regulatory subunit)
- NAT14 (N-acetyltransferase 14 (putative))
- DRC2 (dynein regulatory complex subunit 2)
- DYNLL1 (dynein light chain LC8-type 1)
- AKAP1 (A-kinase anchoring protein 1)
- IFT25 (intraflagellar transport 25)
- DNAH11 (dynein axonemal heavy chain 11)
- PACRG (parkin coregulated)
- DNAJB1 (DnaJ heat shock protein family (Hsp40) member B1)
- DNAH14 (dynein axonemal heavy chain 14)
- DNAH12 (dynein axonemal heavy chain 12)
- DNAH5 (dynein axonemal heavy chain 5)
- DYNC1H1 (dynein cytoplasmic 1 heavy chain 1)
- PPP1R7 (protein phosphatase 1 regulatory subunit 7)
- SEMA6A (semaphorin 6A)
- GBP1 (guanylate binding protein 1)
- CALM3 (calmodulin 3)
- CALM2 (calmodulin 2)
- CALM1 (calmodulin 1)
- DBT (dihydrolipoamide branched chain transacylase E2)
- TUBA1A (tubulin alpha 1a)
- PRKAR2B (protein kinase cAMP-dependent type II regulatory subunit beta)
- PITX2 (paired like homeodomain 2)
- POTEI (POTE ankyrin domain family member I)
- ACT
- POTEF (POTE ankyrin domain family member F)
- ACTG2 (actin gamma 2, smooth muscle)
- PRMT1 (protein arginine methyltransferase 1)
- ASPH (aspartate beta-hydroxylase)
- S100A6 (S100 calcium binding protein A6)
- ACTA2 (actin alpha 2, smooth muscle)
- CELSR3 (cadherin EGF LAG seven-pass G-type receptor 3)
- AHSG (alpha 2-HS glycoprotein)
- NME3 (NME/NM23 nucleoside diphosphate kinase 3)
- PTPA (protein phosphatase 2 phosphatase activator)
- VLDLR (very low density lipoprotein receptor)
- NME4 (NME/NM23 nucleoside diphosphate kinase 4)
- MTR (5-methyltetrahydrofolate-homocysteine methyltransferase)
- TCF3 (transcription factor 3)
- HSPA4 (heat shock protein family A (Hsp70) member 4)
